Relations of Homo sapiens HOXD8 in MSigDB transcription factor motif sets, through Pathway Commons

HOXD8 has its expression controlled by ATF2; GTF2A1; GTF2A2; NF1; NKX2-1; PAX8; PBX1; POU2F1; PRRX2; STAT4; ZEB1.